protein deubiquitination
Bos taurus, Gene Ontology annotations

The removal of one or more ubiquitin groups from a protein.

Identifier: GO:0016579
Synonyms: deubiquitination; protein deubiquitinylation; protein deubiquitylation
Parent terms: is a protein modification by small protein removal
Child terms with annotated genes: monoubiquitinated protein deubiquitination (6); protein K29-linked deubiquitination (4); protein K11-linked deubiquitination (6); protein K63-linked deubiquitination (18); protein K48-linked deubiquitination (15); protein deubiquitination involved in ubiquitin-dependent protein catabolic process (2); protein linear deubiquitination (3); protein K27-linked deubiquitination (4); protein K33-linked deubiquitination (5)
Aspect: biological process
Evidence codes: IEA electronic annotation; ISS sequence or structural similarity

Genes annotated directly (1):
- BAP1 (BRCA1 associated deubiquitinase 1): involved in, ISS; IEA

Genes annotated directly: involved in, IEA (55):
- STAMBPL1 (STAM binding protein like 1)
- JOSD1 (Josephin domain containing 1)
- USP46 (ubiquitin specific peptidase 46)
- TNFAIP3 (TNF alpha induced protein 3)
- USP44 (ubiquitin specific peptidase 44)
- USP7 (ubiquitin specific peptidase 7)
- ATXN3 (ataxin 3)
- USP30 (ubiquitin specific peptidase 30)
- USP15 (ubiquitin specific peptidase 15)
- USP11 (ubiquitin specific peptidase 11)
- USP19 (ubiquitin specific peptidase 19)
- USP24 (ubiquitin specific peptidase 24)
- USP14 (ubiquitin specific peptidase 14)
- USP34 (ubiquitin specific peptidase 34)
- USP5 (ubiquitin specific peptidase 5)
- USP25 (ubiquitin specific peptidase 25)
- USP50 (ubiquitin specific peptidase 50)
- USP8 (ubiquitin specific peptidase 8)
- A0A3Q1MC38
- LOC112446467 (ubiquitin carboxyl-terminal hydrolase 17-like protein 6)
- USP40 (ubiquitin specific peptidase 40)
- USP38 (ubiquitin specific peptidase 38)
- USP54 (ubiquitin specific peptidase 54)
- USP32 (ubiquitin specific peptidase 32)
- USP26 (ubiquitin specific peptidase 26)
- USP31 (ubiquitin specific peptidase 31)
- USP27X (ubiquitin specific peptidase 27 X-linked)
- OTUB2 (OTU deubiquitinase, ubiquitin aldehyde binding 2)
- USP49 (ubiquitin specific peptidase 49)
- USP22 (ubiquitin specific peptidase 22)
- USP36 (ubiquitin specific peptidase 36)
- ZC3H12A (zinc finger CCCH-type containing 12A)
- USP3 (ubiquitin specific peptidase 3)
- USP35 (ubiquitin specific peptidase 35)
- USP9X (ubiquitin specific peptidase 9 X-linked)
- G3BP1 (G3BP stress granule assembly factor 1)
- USP39 (ubiquitin specific peptidase 39)
- LOC790134 (ubiquitin carboxyl-terminal hydrolase 17-like protein 6)
- OTUD7A (OTU deubiquitinase 7A)
- USP53 (ubiquitin specific peptidase 53)
- USP9Y (ubiquitin specific peptidase 9, Y-linked)
- USP47 (ubiquitin specific peptidase 47)
- USP21 (ubiquitin specific peptidase 21)
- USP28 (ubiquitin specific peptidase 28)
- JOSD2 (Josephin domain containing 2)
- STAMBP (STAM binding protein)
- UCHL3 (ubiquitin C-terminal hydrolase L3)
- USP13 (ubiquitin specific peptidase 13)
- USP16 (ubiquitin specific peptidase 16)
- USP18 (ubiquitin specific peptidase 18)
- USP43 (ubiquitin specific peptidase 43)
- USP45 (ubiquitin specific peptidase 45)
- OTUB1 (OTU deubiquitinase, ubiquitin aldehyde binding 1)
- USP48 (ubiquitin specific peptidase 48)
- ZRANB1 (zinc finger RANBP2-type containing 1)

Genes annotated directly: involved in, IEA; ISS (11):
- USP20 (ubiquitin specific peptidase 20)
- USP37 (ubiquitin specific peptidase 37)
- USP12 (ubiquitin specific peptidase 12)
- CYLD (CYLD lysine 63 deubiquitinase)
- USP2 (ubiquitin specific peptidase 2)
- USP42 (ubiquitin specific peptidase 42)
- USP4 (ubiquitin specific peptidase 4)
- USP1 (ubiquitin specific peptidase 1)
- UCHL5 (ubiquitin C-terminal hydrolase L5)
- USP33 (ubiquitin specific peptidase 33)
- USP10 (ubiquitin specific peptidase 10)

Further genes annotated to more specific terms (15):
A0AAF6Z7L1 ABRAXAS2 BRCC3 MINDY3 MINDY4 MINDY4B OTUD1 OTUD4 OTUD5 OTUD6A OTUD7B OTULIN SHMT2 SPATA2 YOD1
